Set: Lung v1-L1-Serous
Species: Homo sapiens
Database: Enrichr library Azimuth 2023
Set type: marker genes of a cell type
Resource: https://azimuth.hubmapconsortium.org/

Genes (9):
- LPO (lactoperoxidase)
- LYZ (lysozyme)
- PHB1 (prohibitin 1)
- PRB3 (proline rich protein BstNI subfamily 3)
- PRB4 (proline rich protein BstNI subfamily 4)
- PRH2 (proline rich protein HaeIII subfamily 2)
- PRR4 (proline rich 4)
- TCN1 (transcobalamin 1)
- TESC (tescalcin)
